GO term: formate metabolic process
Species: Xenopus tropicalis
Database: Gene Ontology annotations
Description: The chemical reactions and pathways involving formate, also known as methanoate, the anion HCOO- derived from methanoic (formic) acid.
Identifier: GO:0015942
Synonyms: formate metabolism
Parent terms: is a monocarboxylic acid metabolic process
Aspect: biological process
Evidence codes: IEA electronic annotation

Genes annotated directly (1):
- mthfd1l (methylenetetrahydrofolate dehydrogenase (NADP+ dependent) 1 like): acts upstream of or within, IEA
